Organism: Mus musculus
Source: Mouse Genome Informatics, Mammalian Phenotype annotations of single-gene genotypes

Genes whose perturbation gives this phenotype (29):
- Tysnd1 (trypsin domain containing 1): Tysnd1<tm1.1Arte>/Tysnd1<tm1.1Arte> PMID:23459139
- Hyal2 (hyaluronoglucosaminidase 2): Hyal2<tm1.1Bfla>/Hyal2<tm1.1Bfla> PMID:18772348
- Rab27a (RAB27A, member RAS oncogene family): Rab27a<ash>/Rab27a<ash> PMID:23160464
- Nfe2l2 (nuclear factor, erythroid derived 2, like 2): Nfe2l2<em1(IMPC)Ccpcz>/Nfe2l2<em1(IMPC)Ccpcz>
- Cirbil (cardiac injury related BCLAF1-inhibiting lncRNA): Cirbil<em1Cya>/Cirbil<em1Cya> PMID:33483496
- Pilra (paired immunoglobin-like type 2 receptor alpha): Pilra<tm1Osb>/Pilra<tm1Osb> PMID:23142774
- Prf1 (perforin 1 (pore forming protein)): Prf1<tm1Sdz>/Prf1<tm1Sdz> PMID:23160464
- Ube3c (ubiquitin protein ligase E3C): Ube3c<tm1b(EUCOMM)Hmgu>/Ube3c<tm1b(EUCOMM)Hmgu>
- Gprc5c (G protein-coupled receptor, family C, group 5, member C): Gprc5c<tm1Yhir>/Gprc5c<tm1Yhir> PMID:21840300
- Qsox1 (quiescin Q6 sulfhydryl oxidase 1): Qsox1<em1(IMPC)Kmpc>/Qsox1<em1(IMPC)Kmpc>
- Unc93b1 (unc-93 homolog B1, TLR signaling regulator): Unc93b1<tm1.1Kmiy>/Unc93b1<tm1.1Kmiy> PMID:21683627
- Prdx1 (peroxiredoxin 1): Prdx1<tm1Rave>/Prdx1<tm1Rave> PMID:12891360
- Lyz2 (lysozyme 2): Lyz2<tm1(HBEGF)Mtka>/Lyz2<+> PMID:17404282
- Wdr45 (WD repeat domain 45): Wdr45<em1Wrst>/Wdr45<em1Wrst> PMID:34043061; Wdr45<em1Wrst>/Y PMID:34043061
- Slc5a10 (solute carrier family 5 (sodium/glucose cotransporter), member 10): Slc5a10<tm1Csk>/Slc5a10<tm1Csk> PMID:23451068
- Cul9 (cullin 9): Cul9<em1(IMPC)Ccpcz>/Cul9<em1(IMPC)Ccpcz>
- Prss12 (serine protease 12 neurotrypsin (motopsin)): Prss12<em1(IMPC)Ccpcz>/Prss12<em1(IMPC)Ccpcz>
- Zscan10 (zinc finger and SCAN domain containing 10): Zscan10<Gt(285B6)1.1Cmhd>/Zscan10<Gt(285B6)1.1Cmhd> PMID:25111779
- Dhtkd1 (dehydrogenase E1 and transketolase domain containing 1): Dhtkd1<tm1Zgwg>/Dhtkd1<tm1Zgwg> PMID:29661920
- Lrig3 (leucine-rich repeats and immunoglobulin-like domains 3): Lrig3<em1(IMPC)Ccpcz>/Lrig3<em1(IMPC)Ccpcz>
- Rnf168 (ring finger protein 168): Rnf168<tm2b(EUCOMM)Hmgu>/Rnf168<tm2b(EUCOMM)Hmgu>
- Immt (inner membrane protein, mitochondrial): Immt<Gt(AW0256)Wtsi>/Immt<+> PMID:36974636
- Bcr (BCR activator of RhoGEF and GTPase): Bcr<tm1Hkp>/Bcr<tm1Hkp> PMID:7889565
- Tomm6 (translocase of outer mitochondrial membrane 6): Tomm6<tm1a(KOMP)Wtsi>/Tomm6<+>
- Stx11 (syntaxin 11): Stx11<tm1.2Ics>/Stx11<tm1.2Ics> PMID:23160464
- Uaca (uveal autoantigen with coiled-coil domains and ankyrin repeats): Uaca<tm1Kiy>/Uaca<tm1Kiy> PMID:19637241
- Tyk2 (tyrosine kinase 2): Tyk2<tm2b(EUCOMM)Hmgu>/Tyk2<tm2b(EUCOMM)Hmgu>
- Bbs4 (Bardet-Biedl syndrome 4): Bbs4<Gt1Nk>/Bbs4<Gt1Nk> PMID:16794820
- Asah1 (N-acylsphingosine amidohydrolase 1): Asah1<tm1.2Geno>/Asah1<tm1.2Geno> PMID:29908121

Phenotype: increased circulating lactate dehydrogenase level
elevated blood level of the tetrameric enzyme that, along with the coenzyme NAD+, catalyzes the interconversion of lactate and pyruvate; measurements of circulating levels are used clinically as a diagnostic indicator of tissue breakdown, some forms of cancer or particular infection types
Identifier: MP:0011971
Synonyms: increased circulating LDH level
Parent terms: is a increased lactate dehydrogenase level; is a abnormal circulating lactate dehydrogenase level; is a increased circulating enzyme level
